# spindle assembly (GO:0051225)

Organism: Mus musculus
Source: miEAA, GO Annotations indirect mature

microRNAs (83):
mmu-miR-384-3p mmu-miR-3572-3p mmu-miR-5126 mmu-miR-466p-3p mmu-miR-449c-5p mmu-miR-742-3p mmu-miR-665-3p mmu-miR-669f-3p mmu-miR-1199-5p mmu-miR-3971 mmu-miR-362-3p mmu-miR-144-3p mmu-miR-1946b mmu-miR-466i-3p mmu-miR-124-5p mmu-miR-1b-5p mmu-miR-34b-5p mmu-miR-466b-3p mmu-miR-363-5p mmu-miR-101a-3p mmu-miR-467g mmu-miR-546 mmu-miR-759 mmu-miR-466m-3p mmu-miR-1195
mmu-miR-3963 mmu-miR-297b-3p mmu-miR-188-3p mmu-miR-466o-3p mmu-miR-3089-5p mmu-miR-7b-5p mmu-miR-466q mmu-miR-297a-5p mmu-miR-1264-3p mmu-miR-214-3p mmu-miR-340-5p mmu-miR-1946a mmu-miR-298-5p mmu-let-7b-5p mmu-miR-466a-3p mmu-miR-425-5p mmu-miR-541-5p mmu-miR-466c-3p mmu-miR-3110-5p mmu-miR-3076-3p mmu-miR-5135 mmu-miR-101b-3p mmu-miR-17-5p mmu-miR-136-5p mmu-miR-3085-3p
mmu-miR-34a-5p mmu-miR-301b-3p mmu-miR-1896 mmu-miR-466e-3p mmu-miR-5101 mmu-miR-129-2-3p mmu-miR-709 mmu-miR-1981-5p mmu-miR-1971 mmu-miR-181a-5p mmu-miR-3064-5p mmu-miR-761 mmu-miR-9-5p mmu-miR-758-3p mmu-miR-669n mmu-miR-449a-5p mmu-miR-3100-3p mmu-miR-3057-3p mmu-miR-3475-3p mmu-miR-5125 mmu-miR-449b mmu-miR-15a-5p mmu-miR-129-1-3p mmu-miR-34c-5p mmu-miR-466f-3p
mmu-miR-876-5p mmu-miR-592-5p mmu-miR-129-5p mmu-miR-3082-5p mmu-miR-466d-3p mmu-miR-329-3p mmu-miR-1958 mmu-miR-331-3p
